Disease: mitochondrial trifunctional protein deficiency 1
Species: Danio rerio
Database: Alliance of Genome Resources disease annotations
Description: A mitochondrial trifunctional protein deficiency that has material basis in homozygous or compound heterozygous mutation in the HADHA gene, the alpha subunit of the mitochondrial trifunctional protein, on chromosome 2p23.3.The mutation affects enzyme activity due to a deficiency in all three catalytic activities of the mitochondrial trifunctional protein.
Identifier: DOID:0070619
Synonyms: MTPD1; trifunctional protein deficiency, type 1
Parent terms: is a mitochondrial trifunctional protein deficiency
Evidence codes: IEA electronic annotation

Associated genes (2):
- hadhab (hydroxyacyl-CoA dehydrogenase trifunctional multienzyme complex subunit alpha b): implicated via orthology, IEA based on HADHA (Hsa)
- hadhaa (hydroxyacyl-CoA dehydrogenase trifunctional multienzyme complex subunit alpha a): implicated via orthology, IEA based on HADHA (Hsa)
